Organism: Caenorhabditis elegans
Source: WormEnrichr library GO Biological Process GeneRIF Predicted zscore
Set type: genes predicted for the term from their co-expression with genes already linked to it

Genes (200):
acs-13, act-2, aka-1, ani-1, apx-1, ari-1.4, athp-1, brf-1, C08F8.3, C27C12.3, C27D9.1, C32D5.10, C49F5.6, C50B6.3, C50E3.5, C50F2.2, cbd-1, cdc-25.1, cdc-48.1, cdt-2, ced-3, cgh-1, cpb-3, cpg-1, cyb-2.1,
cyb-2.2, cye-1, cyk-4, D1044.6, daf-18, deps-1, dgtr-1, dna-2, dnj-5, dnsn-1, dog-1, drp-1, dut-1, ect-2, egg-3, egg-6, ent-5, ergo-1, F02E8.4, F23D12.2, F26G1.1, F31F6.1, F31F6.2, F33E11.3, F45F2.10,
F46B6.5, F48A11.4, F52B5.2, F55A12.5, F56C9.6, gla-3, gld-3, glp-1, gls-1, gon-14, gsox-1, gyg-2, H04D03.2, H31G24.3, hcp-1, hira-1, hop-1, hpo-40, hrde-1, hrpk-2, hsr-9, hxk-1, icp-1, ifet-1, ima-1,
ima-2, ints-2, inx-22, isw-1, K09E3.7, K12D12.5, kin-4, klc-1, klp-18, klp-19, let-99, lex-1, lotr-1, maph-1.2, marc-3, mbtr-1, mcm-2, meg-1, meg-2, meg-4, memi-1, memi-2, memi-3, mes-1, mes-4,
mex-1, mex-5, mex-6, mip-1, mip-2, mre-11, mrp-4, msh-6, mut-7, nasp-2, nefr-1, nemp-1, nos-1, npp-10, npp-14, npp-7, npp-8, npp-9, nse-1, ntl-2.2, oma-2, oops-1, orc-1, orc-4, par-3,
pgap-1, picc-1, pid-5, pig-1, plk-1, pold-1, pos-1, pqn-59, ptr-2, puf-10, puf-11, puf-3, puf-5, puf-6, puf-7, pup-2, R04D3.3, R119.1, rad-54.L, rcor-1, rga-3, rict-1, rme-2, rmh-1, rnp-8,
rsa-2, samp-1, scc-1, sel-5, sep-1, smc-6, snpc-1.2, snpc-4, spn-4, sqv-5, sumv-1, sun-1, sup-17, syp-5, T07C4.3, T11G6.5, T12C9.7, T13F2.6, T22D1.5, T24D1.2, T24D1.3, tbc-2, tbp-1, tcab-1, tdpt-1,
tim-1, trcs-2, uba-1, ufd-3, ulp-2, unc-71, usip-1, W03C9.2, W06B4.1, wago-1, wago-4, wdr-5.3, wee-1.3, xnd-1, xpf-1, Y14H12B.2, Y24F12A.1, Y43E12A.3, Y57A10A.31, zif-1, zipt-7.1, ztf-8, zwl-1, zyg-11, zyg-9

Gene set: dephosphorylation (GO:0016311)
